Organism: Homo sapiens
Source: Enrichr library Enrichr Users Contributed Lists 2020
Set type: gene lists contributed by users
Resource: https://maayanlab.cloud/Enrichr

Genes (41):
- ANXA5 (annexin A5)
- APOE (apolipoprotein E)
- ATP1A3 (ATPase Na+/K+ transporting subunit alpha 3)
- B2M (beta-2-microglobulin)
- CD52 (CD52 molecule)
- CD63 (CD63 molecule)
- CHD9 (chromodomain helicase DNA binding protein 9)
- CLEC7A (C-type lectin domain containing 7A)
- COX6A2 (cytochrome c oxidase subunit 6A2)
- CST7 (cystatin F)
- CYBB (cytochrome b-245 beta chain)
- FTH1 (ferritin heavy chain 1)
- GABRB2 (gamma-aminobutyric acid type A receptor subunit beta2)
- GNG13 (G protein subunit gamma 13)
- HNRNPA2B1 (heterogeneous nuclear ribonucleoprotein A2/B1)
- IFITM2 (interferon induced transmembrane protein 2)
- IFITM3 (interferon induced transmembrane protein 3)
- ILDR2 (immunoglobulin like domain containing receptor 2)
- INA (internexin neuronal intermediate filament protein alpha)
- LGALS3 (galectin 3)
- LGALS3BP (galectin 3 binding protein)
- LPL (lipoprotein lipase)
- LSP1 (lymphocyte specific protein 1)
- MMP12 (matrix metallopeptidase 12)
- NPTX1 (neuronal pentraxin 1)
- PCDHAC2 (protocadherin alpha subfamily C, 2)
- PDE2A (phosphodiesterase 2A)
- PDXP (pyridoxal phosphatase)
- PPFIA4 (PPFI scaffold protein A4)
- PPP1R12C (protein phosphatase 1 regulatory subunit 12C)
- PRDX1 (peroxiredoxin 1)
- RPL32 (ribosomal protein L32)
- RPL6 (ribosomal protein L6)
- RPS5 (ribosomal protein S5)
- S100A5 (S100 calcium binding protein A5)
- SCRN1 (secernin 1)
- SERPINI1 (serpin family I member 1)
- SNRPN (small nuclear ribonucleoprotein polypeptide N)
- SNURF (SNRPN upstream open reading frame)
- SPP1 (secreted phosphoprotein 1)
- SYT1 (synaptotagmin 1)

Gene set: mouse brain old versus young
